nuclear inner membrane
Caenorhabditis elegans, Gene Ontology annotations

The inner, i.e. lumen-facing, lipid bilayer of the nuclear envelope.

Identifier: GO:0005637
Synonyms: inner nuclear membrane; nucleus inner membrane
Parent terms: is a organelle inner membrane; is a nuclear membrane
Aspect: cellular component
Evidence codes: EXP inferred from experiment; IBA biological aspect of ancestor; IDA direct assay; IEA electronic annotation; ISS sequence or structural similarity

Genes annotated directly (10):
- uad-2 (Chromo domain-containing protein): is active in, IDA PMID:34187893 | located in, IEA
- cec-4 (Chromo domain-containing protein cec-4): is active in, IBA | located in, IDA PMID:26607792; IEA
- nemp-1 (Nuclear envelope integral membrane protein): located in, ISS; IEA
- mel-28 (Protein mel-28): located in, EXP PMID:16950114; EXP PMID:16950115; IEA
- lmn-1 (Lamin-1): located in, EXP PMID:10982402; EXP PMID:11071918; EXP PMID:11907270; EXP PMID:12490171; 2 more
- emr-1 (Emerin homolog 1): located in, EXP PMID:10982402; EXP PMID:11870211; IDA PMID:12490171; IEA
- samp-1 (Transmembrane protein 201 homolog): located in, EXP PMID:25057012; IEA
- unc-84 (Nuclear migration and anchoring protein unc-84): located in, EXP PMID:10375507; EXP PMID:11748140; EXP PMID:11907270; IDA PMID:16481402; 3 more
- lem-2 (LEM protein 2): located in, EXP PMID:10982402; EXP PMID:12684533; IEA
- W08F4.3 (Sigma non-opioid intracellular receptor 1): located in, IEA

Genes annotated directly: is active in, IBA (5):
cec-5, sir-2.1, H04D03.2, cec-8, tmem-120
